# NICORANDIL

Organism: Homo sapiens
Source: DSigDB
Evidence: text mining of abstracts

Genes named with it (5):
- BCL2 (BCL2 apoptosis regulator): PMID 21541347, 22970229, 22609873, 24008440, 22479390, 23872193
- CSF2RA (colony stimulating factor 2 receptor subunit alpha): PMID 24685703, 23537730, 24642889, 22614221, 22683410
- CASP3 (caspase 3): PMID 21541347, 23954457, 24008440, 22479390, 23872193, 23872193
- ACE (angiotensin I converting enzyme): PMID 23270550, 20658184, 20689987, 24174173, 23016717
- INS (insulin): PMID 20739161, 24262853, 22127813, 24892833, 24753747
